# Opsin receptors (OPN)

Organism: Homo sapiens
Source: HGNC gene groups

Opsins are a group of light-sensitive 35–55 kDa membrane-bound G protein-coupled receptors of the retinylidene protein family found in photoreceptor cells of the retina. Five classical groups of opsins are involved in vision, mediating the conversion of a photon of light into an electrochemical signal, the first step in the visual transduction cascade.

Members (11):
- OPN1MW3 (opsin 1, medium wave sensitive 3)
- OPN1MW (opsin 1, medium wave sensitive)
- OPN4 (opsin 4)
- RGR (retinal G protein coupled receptor)
- OPN1MW2 (opsin 1, medium wave sensitive 2)
- OPN5 (opsin 5)
- OPN1LW (opsin 1, long wave sensitive)
- RRH (retinal pigment epithelium-derived rhodopsin homolog)
- OPN1SW (opsin 1, short wave sensitive)
- OPN3 (opsin 3)
- RHO (rhodopsin)

Identifier: HGNC group 215
Parent terms: subgroup of G protein-coupled receptors, Class A rhodopsin-like
